ZBED3 (zinc finger BED-type containing 3)
Homo sapiens, ChEA3 tissue library, endocrine glands

Content: genes co-expressed with the factor in samples of this tissue

Co-expressed genes (300):
PAGR1, CLEC14A, ABHD10, CACFD1, ZMYND10, MANEAL, SPINK2, THAP8, ANKRD18CP, ACY3, FRG1GP, TPTE2P3, CCDC121, THAP11, AC005255.5, OSBPL5, APOOP5, KRT18P25, CEP63, CCL3L1, KRT18P65, WHR1B, STRA8, RP11-726G23.12, SEPTIN10P1,
CTD-2132H18.5, ZNF723, KRT18P46, CCL3, TLK2P1, RP1-321E8.5, TRIM60P13, ZSCAN5B, KRT16P3, OTX2, NUCKS1P1, MEIOB, KRT18P38, ST13P2, SLC25A14P1, OR2R1P, RP11-292B8.2, KRT18P16, ATF4P3, GCKR, EHMT2, AK4P6, TEX14, RBM46, MXRA5Y,
KRT18P55, NUDT18, FABP5P11, OCIAD1, ST13P18, RAB1B, EZHIP, RP11-50D9.1, TAF12, RPL21P119, H2BC1, ZSCAN4, CYCSP45, RPL17P44, PSMA8, AC092718.1, MAGEH1, SMARCAL1, MTND5P13, XAGE5, PKD2L2, BIK, PSMC1P11, CLPS, ZC2HC1B,
RP11-1396O13.2, ENO1P1, RP11-67P15.1, AC138645.2, TCEAL5, TMEM265, RP11-458F8.3, RP11-188I24.1, CTNNA2, UTF1, KLF17, RP11-123C21.2, RP11-346D6.4, RPL21P10, AC073900.4, HMGB1P21, KLHL32, GAPDHP32, SPANXN1, RPL31P61, ATP6V0A4, AC006116.27, CCL3L3, IRX5, WASH7P,
AC016712.2, VN1R1, KHDC3L, BLOC1S1, UPF3B, COX7A2L, INCA1, CDHR2, FAM193A, ANP32BP1, GRIN3B, ZNF735, REC8, SF3A1, SLC18B1, LGALS14, GRIP1, SHLD2P1, MUC21, EXOC1, NOB1, ATG9B, RP3-403A15.1, GPAT2, FAM222B,
SEC11B, NDE1P2, SIM2, SHLD2P3, BAG1, DAZL, NECAB1, OGFOD3, LARS2, DDO, FOXF1, NDST4, SPATA3, TEKT3, RPL7AP64, MGAT1, MTND4P6, AC007325.1, RNF113B, RP11-365F18.3, CNTN5, CTH, NOP16, EID1, DNAH12,
OR6K1P, CLDN18, FILIP1, RPL34P1, PLEKHD1, MARCHF8, ANKFN1, TUBB8, TADA2B, YPEL1, MAP9, FUT6, PRSS36, S100PBP, SERP1, FCRL1, CEP19, AC079834.1, SNAP91, NFATC2IP, RGR, PLEKHA8P1, ADGRD2, RBM42, BICDL1,
CEP164, ZNF626, SLC19A4P, LRRC2, DNAJB5P1, CDX1, RP11-543P15.1, GRB14, UBXN1, FAM181A, YBX2, HDDC3, CPEB3, C19orf38, DDX60, RP1-273G13.1, DPY30, RP11-312J18.5, SPDL1, CARD10, ACADM, FAM120C, MEPCE, DAW1, GTF2H2C,
RPL12P13, IL1RAPL1, RP11-77H9.1, NKAIN3, L3HYPDH, ANKRD30BP2, AC026271.5, LRRC75A, GPR21, AKR1B1P2, USP49, DPY19L4, TPTE2P1, DENND10P1, ART4, RP11-120J4.1, SMARCD3, SPATA1, ZP1, RPL21P43, OR13I1P, RASSF6, TEX11, ZNF550, RP11-1016B18.1,
R3HDM2, RP11-566K19.12, PEX19, SLC38A3, BET1L, RP5-1056L3.3, VSX2, MTND4P13, RPS17P5, OOEP, IGSF5, ZNF322, ERVFRD-1, TADA2A, RHEBL1, NRXN2, RP11-574K11.31, TEX9, FRS3, RPS24P8, RP11-261C10.7, ZNF444, KCNN3, RP11-350G24.2, TCEAL3,
KCND1, AARSD1, ZNF439, ANKRD19P, IK, STMP1, ITPRIPL1, FUZ, ZC3H10, WHR1, RP11-405L18.4, AL365202.1, DPPA3, CTD-2651B20.5, HMGB1P5, FFAR1, CSTB, DRC12, AC078899.4, RNF7, TRIM71, B3GAT2, SLC2A4, RP11-113D6.10, CD200,
GRIN2A, PDCD4, AC008132.13, CTD-2192J16.20, CNBP, UTP14A, METTL15, SUFU, IL2RA, SV2C, DDX19B, SLC7A3, TBX21, TCL1A, AC091493.1, MED29, CREB3L2, ADAMTS7P4, ATP8B3, HLA-DQB2, CADM1, ANO7, NELFE, MYCL, TMEM17
